MZT2B
Homo sapiens, Enrichr library huMAP

Set type: proteins that physically interact with the named protein or belong to its complex
Resource: http://proteincomplexes.org/

Genes (9):
- MZT1 (mitotic spindle organizing protein 1)
- NEDD1 (NEDD1 gamma-tubulin ring complex targeting factor)
- TUBGCP4 (tubulin gamma complex component 4)
- NME7 (NME/NM23 family member 7)
- TUBGCP2 (tubulin gamma complex component 2)
- TUBGCP5 (tubulin gamma complex component 5)
- TUBGCP3 (tubulin gamma complex component 3)
- TUBGCP6 (tubulin gamma complex component 6)
- MZT2A (mitotic spindle organizing protein 2A)
